Organism: Mus musculus
Source: Mouse Genome Informatics, Mammalian Phenotype annotations of single-gene genotypes

Genes whose perturbation gives this phenotype (6):
- Csgalnact1 (chondroitin sulfate N-acetylgalactosaminyltransferase 1): Csgalnact1<tm1.1Migar>/Csgalnact1<tm1.1Migar> PMID:30459452
- Notum (notum palmitoleoyl-protein carboxylesterase): Notum<Gt(OST172035)Lex>/Notum<Gt(OST172035)Lex> PMID:26926082
- Dspp (dentin sialophosphoprotein): Dspp<tm1Kul>/Dspp<tm1Kul> PMID:22934831
- Postn (periostin, osteoblast specific factor): Postn<tm1Sjc>/Postn<tm1Sjc> PMID:16314533
- Ano5 (anoctamin 5): Ano5<em1Huyi>/Ano5<em1Huyi> PMID:30712070
- Src (src proto-oncogene, non-receptor tyrosine kinase): Src<tm1Sor>/Src<tm1Sor> PMID:1997203

Phenotype: periodontium inflammation
local accumulation of fluid, plasma proteins, and leukocytes in the periodontium (including the gums and supporting structures of the teeth)
Identifier: MP:0030132
Synonyms: periodontal inflammation; periodontitis; pyorrhea
Parent terms: is a increased inflammatory response
